HYPK (Homo sapiens): relations recorded in curated interaction databases

HYPK interacts with ALPK2 (BioGRID) [PMID 33961781]; APOA1 (IntAct/BioGRID) [PMID 24981860]; APP (BioGRID) [PMID 21832049, 27067261]; ARCN1 (BioGRID) [PMID 23272104]; ATP5MF (IntAct/BioGRID) [PMID 24981860]; ATP6V0A4 (BioGRID) [PMID 23272104]; BCL6 (BIND) [PMID 14690607]; BECN1 (BioGRID) [PMID 27067261]; BOLL (BioGRID) [PMID 32296183]; C11orf58 (BioGRID) [PMID 26344197]; C2orf68 (IntAct/BioGRID) [PMID 32296183]; CALM1 (BioGRID) [PMID 23272104]; CALM2 (BioGRID) [PMID 23272104]; CALM3 (BioGRID) [PMID 23272104]; CALR (BioGRID) [PMID 23272104]; CDH11 (BioGRID) [PMID 23272104]; CEP290 (BioGRID) [PMID 23272104]; CHD3 (BioGRID) [PMID 23272104]; CSNK2B (BioGRID) [PMID 32296183]; CXCR6 (BioGRID) [PMID 23272104]; CYSRT1 (BioGRID) [PMID 32296183]; DCTN1 (IntAct/BioGRID) [PMID 26638075]; DDI2 (BioGRID) [PMID 22863883]; DNAJB3 (BioGRID) [PMID 23272104]; DNAJC2 (BioGRID) [PMID 23272104].
HYPK interacts with EEF1A1 (BioGRID) [PMID 23272104]; EFTUD2 (BioGRID) [PMID 28515276]; EIF1B (IntAct) [PMID 17353931]; GABARAPL1 (BioGRID) [PMID 34836490]; GABARAPL2 (BioGRID) [PMID 34836490]; GC (BioGRID) [PMID 23272104]; GLUD1 (BioGRID) [PMID 23272104]; GLUD2 (BioGRID) [PMID 23272104]; H2AC4 (IntAct/BioGRID) [PMID 24981860]; H2AC8 (IntAct/BioGRID) [PMID 24981860]; HNRNPF (BioGRID) [PMID 32296183]; HSF1 (BioGRID) [PMID 23272104]; HSP90AB1 (BioGRID) [PMID 23272104]; HSPA14 (BioGRID) [PMID 23272104]; HSPA1A (BioGRID) [PMID 23272104]; HSPA1B (BioGRID) [PMID 23272104]; HSPA7 (BioGRID) [PMID 23272104]; HSPA8 (BioGRID) [PMID 23272104]; HSPA9 (BioGRID) [PMID 27067261]; HSPB1 (BioGRID) [PMID 23272104]; HTT (IntAct/BioGRID/HPRD) [PMID 9700202, 17500595, 23272104, 32814053]; IKBIP (BioGRID) [PMID 23272104]; KIF20B (BioGRID) [PMID 23272104]; KRTAP12-2 (BioGRID) [PMID 32296183]; KRTAP19-5 (BioGRID) [PMID 32296183].
HYPK interacts with KRTAP3-2 (BioGRID) [PMID 32296183]; KRTAP3-3 (BioGRID) [PMID 32296183]; KRTAP8-1 (BioGRID) [PMID 32296183]; LAMP2 (BioGRID) [PMID 27067261]; LBR (BioGRID) [PMID 23272104]; LENG8 (BioGRID) [PMID 23272104]; LMNB2 (BioGRID) [PMID 23272104]; MAGEA1 (IntAct/BioGRID) [PMID 25416956]; MAP1LC3A (BioGRID) [PMID 34836490]; MAP1LC3B (BioGRID) [PMID 34836490]; MDFI (BioGRID) [PMID 23272104, 32296183]; MLF1 (BioGRID) [PMID 23272104]; MLF2 (BioGRID) [PMID 23272104]; MYL12A (BioGRID) [PMID 22939629]; MYOM3 (BioGRID) [PMID 23272104]; N4BP1 (BioGRID) [PMID 23272104]; NAA10 (IntAct/BioGRID) [PMID 23272104, 24981860, 33961781]; NAA11 (BioGRID) [PMID 33961781]; NAA15 (IntAct/BioGRID) [PMID 22863883, 22939629, 23272104, 24981860, 26344197, 28514442 and 2 more]; NAA16 (IntAct/BioGRID) [PMID 22939629, 24981860, 26344197, 33961781]; NAA50 (BioGRID) [PMID 33961781]; NEDD8 (BioGRID) [PMID 34836490]; NELFCD (BioGRID) [PMID 23272104]; NEMF (BioGRID) [PMID 23272104]; NME2 (BioGRID) [PMID 23272104].
HYPK interacts with PCBP1 (BioGRID) [PMID 32296183]; PGAM1 (BioGRID) [PMID 23272104]; PHC3 (BioGRID) [PMID 32296183]; PMAIP1 (BioGRID) [PMID 32913203]; PPP2R5D (BioGRID) [PMID 33961781]; PPP6R2 (BioGRID) [PMID 23272104]; PRR20A (BioGRID) [PMID 32296183]; PRR20B (BioGRID) [PMID 32296183]; PRR20C (BioGRID) [PMID 32296183]; PRR20D (BioGRID) [PMID 32296183]; PRR20E (BioGRID) [PMID 32296183]; PSME3 (BioGRID) [PMID 23272104]; QKI (BioGRID) [PMID 23272104]; RBFOX1 (BioGRID) [PMID 32296183]; RBPMS (BioGRID) [PMID 23272104]; RELA (BioGRID) [PMID 23272104]; RHOXF2 (BioGRID) [PMID 23272104, 32296183]; RPA2 (BioGRID) [PMID 26344197]; RPL7 (BioGRID) [PMID 27067261]; RPSA2 (BioGRID) [PMID 33961781]; SEPHS1 (BioGRID) [PMID 22939629]; SP4 (BioGRID) [PMID 32296183]; SPART (BioGRID) [PMID 26344197]; SRRT (BioGRID) [PMID 23272104]; TENT5A (BioGRID) [PMID 32296183].
HYPK interacts with THAP1 (BioGRID) [PMID 32296183]; TP53 (BioGRID) [PMID 23272104]; TPI1 (IntAct/BioGRID) [PMID 23272104, 24981860]; TRIM28 (BioGRID) [PMID 26344197]; TSGA10IP (IntAct/BioGRID) [PMID 26186194, 28514442, 33961781]; TXLNA (IntAct/BioGRID) [PMID 25416956, 32296183]; UBQLN1 (BioGRID) [PMID 22939629]; VENTX (BioGRID) [PMID 32296183]; VIM (BioGRID) [PMID 23272104]; YEATS2 (BioGRID) [PMID 33961781]; ZNF100 (BioGRID) [PMID 23272104]; ZNF462 (BioGRID) [PMID 23272104]; ZNF516 (BioGRID) [PMID 23272104]; ZPR1 (BioGRID) [PMID 22939629].